DG(20:1n9/0:0/18:4n3)
Homo sapiens, Harmonizome dataset HMDB Metabolites of Enzymes

Link: http://www.hmdb.ca/metabolites/HMDB56229
Set type: metabolite
Association: protein-metabolite associations by manual literature curation
Measurement: association by literature curation

Genes (108):
AGK, AKAP13, ARAF, ARHGAP29, ARHGAP45, ARHGEF2, ARHGEF28, AWAT1, AWAT2, BRAF, CDC42BPA, CDC42BPB, CDC42BPG, CDIPT, CDS1, CDS2, CEL, CHPT1, CIT, DAGLA, DAGLB, DEF8, DGAT1, DGAT2, DGAT2L6,
DGKA, DGKB, DGKD, DGKE, DGKG, DGKH, DGKI, DGKK, DGKQ, GAL3ST1, GMIP, KSR1, KSR2, LIPC, LIPE, LIPF, LIPG, LPL, MOGAT1, MOGAT2, MOGAT3, MYO9B, PCYT1A, PGS1, PITPNM1,
PLCB1, PLCB2, PLCB3, PLCB4, PLCD1, PLCD3, PLCD4, PLCE1, PLCG1, PLCG2, PLCH1, PLCH2, PLCZ1, PLEKHM1, PLEKHM3, PLPP1, PLPP2, PLPP3, PNLIP, PNLIPRP1, PNLIPRP2, PNLIPRP3, PNPLA2, PNPLA3, PNPLA4,
PRKCA, PRKCB, PRKCD, PRKCE, PRKCG, PRKCH, PRKCI, PRKCQ, PRKCZ, PRKD1, PRKD2, PRKD3, RAF1, RAPGEF2, RASGRP1, RASGRP2, RASGRP4, RASSF1, ROCK1, ROCK2, SGMS1, SGMS2, SLC27A1, STAC3, TNS2,
TRPC3, TRPC6, TRPC7, UNC13A, UNC13B, UNC13C, VAV2, VAV3
